Mycobacterium tuberculosis H37Rv: curated Gene Ontology annotations (part 1 of 12)
Source: UniProt-GOA
Evidence codes: EXP inferred from experiment; HDA high-throughput direct assay; HEP high-throughput expression pattern; IC inferred by curator; IDA direct assay; IEP expression pattern; IGC genomic context; IGI genetic interaction; IMP mutant phenotype; IPI physical interaction; ISS sequence or structural similarity; NAS non-traceable author statement; TAS traceable author statement

(1,4)-alpha-D-glucan 1-alpha-D-glucosylmutase activity (molecular function, GO:0047470)
- treY (Putative maltooligosyl trehalose synthase): enables, IDA PMID:10658666; enables, TAS

(13S)-vitexifolin A synthase activity (molecular function, GO:0062204)
- Rv3378c (Tuberculosinyl adenosine transferase): enables, EXP PMID:21290071

(2E)-enoyl-CoA hydratase activity (molecular function, GO:0080023)
- htdX (3-hydroxyacyl-thioester dehydratase X): enables, EXP PMID:20511508
- htdZ (3-hydroxyacyl-thioester dehydratase Z): enables, EXP PMID:16963641; enables, EXP PMID:18375556; enables, EXP PMID:19136596
- htdY (3-hydroxyacyl-thioester dehydratase Y): enables, EXP PMID:19136596; enables, EXP PMID:17240207

(2E,6E)-farnesyl diphosphate synthase activity (molecular function, GO:0004337)
- grcC1 (Nonaprenyl diphosphate synthase): enables, EXP PMID:23091471; enables, EXP PMID:32495977
- idsA2 ((2E,6E)-farnesyl diphosphate synthase): enables, EXP PMID:32495977
- Rv3398c ((2E,6E)-farnesyl diphosphate synthase): enables, EXP PMID:15060088

(3R)-hydroxyacyl-[acyl-carrier-protein] dehydratase activity (molecular function, GO:0019171)
- htdX: enables, IMP PMID:19136596
- Rv0637 (UPF0336 protein Rv0637): enables, IDA PMID:17804795
- Rv0635 (UPF0336 protein Rv0635): enables, IDA PMID:17804795

(R)-2-hydroxyglutarate (NAD+) dehydrogenase activity (molecular function, GO:0120568)
- serA (D-3-phosphoglycerate dehydrogenase): enables, ISS

1,4-alpha-glucan branching enzyme activity (molecular function, GO:0003844)
- glgB (1,4-alpha-glucan branching enzyme GlgB): enables, IDA PMID:17005418; enables, IDA PMID:20444687

1,4-dihydroxy-2-naphthoate polyprenyltransferase activity (molecular function, GO:0046428)
- menA (1,4-dihydroxy-2-naphthoate octaprenyltransferase): enables, EXP PMID:30978223

1,4-dihydroxy-2-naphthoyl-CoA synthase activity (molecular function, GO:0008935)
- menB (1,4-dihydroxy-2-naphthoyl-CoA synthase): enables, IDA PMID:20850304; enables, EXP PMID:20643650; enables, EXP PMID:21830810

1-deoxy-D-xylulose-5-phosphate reductoisomerase activity (molecular function, GO:0030604)
- dxr (1-deoxy-D-xylulose 5-phosphate reductoisomerase): enables, IDA PMID:15065882; enables, IDA PMID:16321944; enables, IDA PMID:16790937

1-deoxy-D-xylulose-5-phosphate synthase activity (molecular function, GO:0008661)
- dxs (1-deoxy-D-xylulose-5-phosphate synthase): enables, IDA PMID:12499403

15-cis-phytoene synthase activity (molecular function, GO:0046905)
- crtB (Phytoene synthase): enables, ISS

16S rRNA (guanine(966)-N(2))-methyltransferase activity (molecular function, GO:0052913)
- Rv2966c (RNA/DNA methyltransferase Rv2966c): enables, EXP PMID:21474448

2 iron, 2 sulfur cluster binding (molecular function, GO:0051537)
- kshA (3-ketosteroid-9-alpha-monooxygenase, oxygenase component): enables, IDA PMID:19234303
- hmp (3-ketosteroid-9-alpha-monooxygenase, ferredoxin reductase component): enables, IDA PMID:19234303
- cpfC (Coproporphyrin III ferrochelatase): enables, IDA PMID:11948160

2',3'-cyclic-nucleotide 2'-phosphodiesterase activity (molecular function, GO:0008663)
- Rv0805 (cAMP/cGMP dual specificity phosphodiesterase Rv0805): enables, IDA PMID:19801656; enables, EXP PMID:18757371; enables, EXP PMID:24970891

2,3,4,5-tetrahydropyridine-2,6-dicarboxylate N-succinyltransferase activity (molecular function, GO:0008666)
- dapD (2,3,4,5-tetrahydropyridine-2,6-dicarboxylate N-succinyltransferase): enables, IDA PMID:19394346

2-C-methyl-D-erythritol 2,4-cyclodiphosphate synthase activity (molecular function, GO:0008685)
- ispF (2-C-methyl-D-erythritol 2,4-cyclodiphosphate synthase): enables, IDA PMID:20480490

2-C-methyl-D-erythritol 4-phosphate cytidylyltransferase activity (molecular function, GO:0050518)
- ispD (2-C-methyl-D-erythritol 4-phosphate cytidylyltransferase): enables, IDA PMID:17921290; enables, IDA PMID:18047786

2-amino-4-hydroxy-6-hydroxymethyldihydropteridine diphosphokinase activity (molecular function, GO:0003848)
- folK (2-amino-4-hydroxy-6-hydroxymethyldihydropteridine pyrophosphokinase): enables, ISS

2-dehydropantoate 2-reductase activity (molecular function, GO:0008677)
- Rv2573 (2-dehydropantoate 2-reductase): enables, ISS

2-hydroxy-3-oxoadipate synthase activity (molecular function, GO:0050439)
- kgd (Multifunctional 2-oxoglutarate metabolism enzyme): enables, IDA PMID:20416504

2-isopropylmalate synthase activity (molecular function, GO:0003852)
- leuA (2-isopropylmalate synthase): enables, IDA PMID:11911456; enables, IDA PMID:16684501; enables, IDA PMID:16846242

2-methylcitrate dehydratase activity (molecular function, GO:0047547)
- prpD (2-methylcitrate dehydratase): enables, ISS

2-methylcitrate synthase activity (molecular function, GO:0050440)
- prpC (2-methylcitrate synthase): enables, ISS

2-methylisocitrate dehydratase activity (molecular function, GO:0047456)
- acn (Aconitate hydratase A): enables, ISS

2-oxoglutarate decarboxylase activity (molecular function, GO:0008683)
- kgd: enables, IDA PMID:16027371; NOT enables, IDA PMID:20416504

2-oxoglutarate synthase activity (molecular function, GO:0047553)
- korB (2-oxoglutarate oxidoreductase subunit KorB): enables, IDA PMID:19936047

3'(2'),5'-bisphosphate nucleotidase activity (molecular function, GO:0008441)
- cysQ (3'-phosphoadenosine 5'-phosphate phosphatase): enables, IDA PMID:18454554

3',5'-cyclic-AMP phosphodiesterase activity (molecular function, GO:0004115)
- Rv0805: enables, IDA PMID:16313172; enables, IDA PMID:18757371; enables, IDA PMID:19801656

3',5'-cyclic-GMP phosphodiesterase activity (molecular function, GO:0047555)
- Rv0805: enables, EXP PMID:16313172; enables, EXP PMID:18757371

3',5'-cyclic-nucleotide phosphodiesterase activity (molecular function, GO:0004114)
- Rv0805: enables, EXP PMID:19801656; enables, EXP PMID:16313172; enables, EXP PMID:18757371

3'-5' DNA helicase activity (molecular function, GO:0043138)
- recG (ATP-dependent DNA helicase RecG): enables, EXP PMID:23438087
- XPB (DNA 3'-5' helicase XPB): enables, EXP PMID:19199647; enables, EXP PMID:22615856
- uvrD1 (ATP-dependent DNA helicase UvrD1): enables, IDA PMID:17158674

3'-phosphoadenosine 5'-phosphosulfate binding (molecular function, GO:0050656)
- stf0 (Trehalose 2-sulfotransferase): enables, IDA PMID:15866533

3,4-dihydroxy-9,10-secoandrosta-1,3,5(10)-triene-9,17-dione 4,5-dioxygenase activity (molecular function, GO:0047071)
- hsaC (Iron-dependent extradiol dioxygenase): enables, IDA PMID:17264217; enables, IDA PMID:19300498

3-beta-hydroxy-Delta5-steroid dehydrogenase (NAD+) activity (molecular function, GO:0003854)
- Rv1106c (3 beta-hydroxysteroid dehydrogenase/Delta 5-->4-isomerase): enables, IDA PMID:17630785

3-dehydroquinate dehydratase activity (molecular function, GO:0003855)
- aroQ (3-dehydroquinate dehydratase): enables, IDA PMID:1329726

3-dehydroquinate synthase activity (molecular function, GO:0003856)
- aroB (3-dehydroquinate synthase): enables, IMP PMID:17586643; enables, TAS

3-deoxy-7-phosphoheptulonate synthase activity (molecular function, GO:0003849)
- aroG (Phospho-2-dehydro-3-deoxyheptonate aldolase AroG): enables, IDA PMID:15721768; enables, IDA PMID:16288916

3-hydroxy-9,10-secoandrosta-1,3,5(10)-triene-9,17-dione monooxygenase activity (molecular function, GO:0036383)
- hsaA (Flavin-dependent monooxygenase, oxygenase subunit HsaA): enables, EXP PMID:20448045

3-hydroxyacyl-CoA dehydratase activity (molecular function, GO:0018812)
- htdX: enables, IDA PMID:20511508
- fcoT ((2E)-enoyl-[ACP] glycyltransferase): NOT enables, IDA PMID:18375556
- htdZ: enables, IDA PMID:18375556

3-hydroxybutyryl-CoA dehydrogenase activity (molecular function, GO:0008691)
- fadB2 (3-hydroxybutyryl-CoA dehydrogenase): enables, IDA PMID:20378648

3-isopropylmalate dehydrogenase activity (molecular function, GO:0003862)
- leuB (3-isopropylmalate dehydrogenase): enables, IDA PMID:9111927

3-ketosteroid 9-alpha-monooxygenase activity (molecular function, GO:0036200)
- kshA: enables, IDA PMID:19234303; enables, EXP PMID:21987574
- hmp: enables, IDA PMID:19234303; enables, EXP PMID:21987574

3-methyl-2-oxobutanoate hydroxymethyltransferase activity (molecular function, GO:0003864)
- panB (3-methyl-2-oxobutanoate hydroxymethyltransferase): enables, IDA PMID:12515554

3-oxoacyl-[acyl-carrier-protein] reductase (NADPH) activity (molecular function, GO:0004316)
- mabA (3-oxoacyl-[acyl-carrier-protein] reductase MabA): enables, IDA PMID:9802011; enables, IDA PMID:17059223; enables, IDA PMID:19685079
- ppsA (Phenolphthiocerol/phthiocerol polyketide synthase subunit A): enables, IDA PMID:15749014

3-oxoacyl-[acyl-carrier-protein] synthase activity (molecular function, GO:0004315)
- kasA (3-oxoacyl-[acyl-carrier-protein] synthase 1): enables, IDA PMID:11600501; enables, IDA PMID:12023885
- ppsE (Phenolphthiocerol/phthiocerol polyketide synthase subunit E): enables, IDA PMID:15749014
- kasB (3-oxoacyl-[acyl-carrier-protein] synthase 2): enables, IDA PMID:11600501
- ppsB (Phenolphthiocerol/phthiocerol polyketide synthase subunit B): enables, IDA PMID:15749014
- fabH (Mycobacterial beta-ketoacyl-[acyl-carrier-protein] synthase III): enables, IDA PMID:11278743
- ppsA: enables, IDA PMID:15749014

3-oxosteroid 1-dehydrogenase activity (molecular function, GO:0047571)
- kstD (3-oxosteroid 1-dehydrogenase): enables, IDA PMID:16000729; enables, IDA PMID:18031290; enables, IDA PMID:19717592

3-phosphoshikimate 1-carboxyvinyltransferase activity (molecular function, GO:0003866)
- aroA (3-phosphoshikimate 1-carboxyvinyltransferase): enables, IDA PMID:11483005; enables, IDA PMID:12699693; enables, IMP PMID:2123856

4 iron, 4 sulfur cluster binding (molecular function, GO:0051539)
- nadA (Quinolinate synthase): enables, IDA PMID:18803397
- sir (Sulfite reductase [ferredoxin]): enables, IDA PMID:15917234; enables, IMP PMID:17644602
- whiB4 (Transcriptional regulator WhiB4): enables, IDA PMID:17302817
- hemW (Heme chaperone HemW): enables, ISS
- whiB3 (Redox- and pH-responsive transcriptional regulator WhiB3): enables, IDA PMID:17609386
- whiB1 (Transcriptional regulator WhiB1): enables, IDA PMID:20929442
- acn: enables, ISS
- cysH (Adenosine 5'-phosphosulfate reductase): enables, IDA PMID:16262264

4-alpha-D-(1->4)-alpha-D-glucanotrehalose trehalohydrolase activity (molecular function, GO:0033942)
- treZ (Malto-oligosyltrehalose trehalohydrolase): enables, IDA PMID:10658666; enables, ISS; enables, TAS

4-amino-4-deoxychorismate lyase activity (molecular function, GO:0008696)
- Rv0812 (Bifunctional aminodeoxychorismate lyase / D-amino acid transaminase): enables, EXP PMID:33950161

4-hydroxy-2-oxovalerate aldolase activity (molecular function, GO:0008701)
- hsaF (4-hydroxy-2-oxohexanoate aldolase): enables, EXP PMID:23614353

4-hydroxy-tetrahydrodipicolinate reductase activity (molecular function, GO:0008839)
- dapB (4-hydroxy-tetrahydrodipicolinate reductase): enables, IDA PMID:9098082; enables, IDA PMID:12962488

4-hydroxy-tetrahydrodipicolinate synthase activity (molecular function, GO:0008840)
- dapA (4-hydroxy-tetrahydrodipicolinate synthase): enables, IDA PMID:18054225

5'-3' DNA helicase activity (molecular function, GO:0043139)
- recG: enables, EXP PMID:23438087
- dnaB (Replicative DNA helicase DnaB): enables, EXP PMID:24387047
- dinG (ATP-dependent helicase DinG): enables, ISS

5'-3' DNA/RNA helicase activity (molecular function, GO:0033678)
- rho (Transcription termination factor Rho): enables, IDA PMID:25999346

6-phosphofructokinase activity (molecular function, GO:0003872)
- pfkB (ATP-dependent 6-phosphofructokinase isozyme 2): enables, EXP PMID:33540748
- pfkA (ATP-dependent 6-phosphofructokinase): enables, EXP PMID:33540748

8-amino-7-oxononanoate synthase activity (molecular function, GO:0008710)
- bioF1 (8-amino-7-oxononanoate synthase 1): enables, IDA PMID:16769720

8-oxo-7,8-dihydrodeoxyguanosine triphosphate pyrophosphatase activity (molecular function, GO:0035539)
- mazG (Nucleoside triphosphate pyrophosphohydrolase): enables, IDA PMID:20529853

8-oxo-7,8-dihydroguanine DNA N-glycosylase activity (molecular function, GO:0034039)
- fpg1 (Formamidopyrimidine-DNA glycosylase 1): enables, IDA PMID:19496823

8-oxo-7,8-dihydroguanosine triphosphate pyrophosphatase activity (molecular function, GO:0008413)
- mutT1 (8-oxo-(d)GTP phosphatase): enables, EXP PMID:23463507

8-oxo-GDP phosphatase activity (molecular function, GO:0044716)
- Rv1700 (ADP-ribose pyrophosphatase): enables, EXP PMID:23463507

8-oxo-dGDP phosphatase activity (molecular function, GO:0044715)
- Rv1700: enables, EXP PMID:23463507

A2-type glycerophospholipase activity (molecular function, GO:0004623)
- cut4 (Phospholipase Culp4): enables, IDA PMID:20103719

ABC-type carbohydrate transporter activity (molecular function, GO:0043211)
- sugC (Trehalose import ATP-binding protein SugC): enables, IDA PMID:32092417

ADP binding (molecular function, GO:0043531)
- glnA1 (Glutamine synthetase): enables, IDA PMID:7937767
- glnB (Nitrogen regulatory protein P-II): enables, IDA PMID:19884192

ADP-ribose diphosphatase activity (molecular function, GO:0047631)
- Rv1700: enables, EXP PMID:27683242

AMP binding (molecular function, GO:0016208)
- hisG (ATP phosphoribosyltransferase): enables, IDA PMID:12511575

AMP kinase activity (molecular function, GO:0004017)
- gmk (Guanylate kinase): enables, IDA PMID:16288457
- adk (Adenylate kinase): enables, IDA PMID:12793861; enables, EXP PMID:10398370

ATP binding (molecular function, GO:0005524)
- pafA (Pup--protein ligase): enables, IDA PMID:20355727; enables, IDA PMID:19448618
- glnA1: enables, IDA PMID:7937767; enables, IDA; enables, IDA PMID:22369127
- panC (Pantothenate synthetase): enables, IDA PMID:11669627; enables, IDA PMID:12717031
- aroK (Shikimate kinase): enables, IDA PMID:15583379
- pdtaS (Sensor histidine kinase PdtaS): enables, IDA PMID:16026786
- recA (Protein RecA): enables, IDA PMID:8639660; enables, IDA PMID:10074373; enables, IDA PMID:11121488
- glnB: enables, IDA PMID:19884192; enables, IDA PMID:20521335
- gmk: enables, IDA PMID:16288457
- prrB (Sensor-type histidine kinase PrrB): enables, IDA PMID:16472747
- nrdE (Ribonucleoside-diphosphate reductase subunit alpha): enables, IDA PMID:9335290
- bioD (Dethiobiotin synthetase BioD): enables, IDA PMID:20565114
- pstB2 (Phosphate import ATP-binding protein PstB 2): enables, IDA PMID:11567022
- devS (Oxygen sensor histidine kinase response regulator DevS/DosS): enables, IDA PMID:17600145
- gyrB (DNA gyrase subunit B): enables, IDA PMID:11266418
- ligD (Multifunctional non-homologous end joining DNA repair protein LigD): enables, IDA PMID:12215643; enables, IDA PMID:16023671
- dosT (Oxygen sensor histidine kinase response regulator DosT): enables, IDA PMID:17600145
- sugC: enables, IDA PMID:32092417
- tmk (Thymidylate kinase): enables, IDA PMID:11369858
- hisG: enables, IDA PMID:12511575
- secA1 (Protein translocase subunit SecA 1): enables, IDA PMID:12076803
- ppnK (NAD kinase): enables, IDA PMID:15182203
- Rv2623 (Universal stress protein Rv2623): enables, IDA PMID:19478878
- adoK (Adenosine kinase): enables, IDA PMID:14594827
- adk: enables, IDA PMID:12793861
- drrA (Doxorubicin resistance ATP-binding protein DrrA): enables, IDA PMID:12057006
- ftsE (Cell division ATP-binding protein FtsE): enables, IDA PMID:16416128
- dnaA (Chromosomal replication initiator protein DnaA): enables, IDA PMID:11931658
- gyrA (DNA gyrase subunit A): enables, IDA PMID:11266418
- dop (Pup deamidase/depupylase): enables, IDA PMID:19448618
- mbtM (Medium/long-chain-fatty-acid--[acyl-carrier-protein] ligase MbtM): enables, IDA PMID:16461464

ATP diphosphatase activity (molecular function, GO:0047693)
- mazG: enables, IDA PMID:20529853

ATP hydrolysis activity (molecular function, GO:0016887)
- parA (AAA domain-containing protein): enables, IDA PMID:20810423
- recA: enables, IDA PMID:8639660
- ettA (Energy-dependent translational throttle protein EttA): enables, EXP PMID:29101040
- embR (Transcriptional regulatory protein EmbR): enables, IDA PMID:16817899
- pstB2: enables, IMP PMID:11567022; enables, IDA PMID:11567022
- recG: enables, EXP PMID:24169816; enables, EXP PMID:22628485; enables, EXP PMID:23438087
- eccA1 (ESX-1 secretion system protein EccA1): enables, IDA PMID:18974091
- sugC: enables, IMP PMID:32092417
- secA2 (Protein translocase subunit SecA 2): enables, IDA PMID:18487341
- dnaB: enables, EXP PMID:24387047
- XPB: enables, EXP PMID:19199647; enables, EXP PMID:22615856
- dinG: enables, ISS
- secA1: enables, IDA PMID:18487341
- uvrD1: enables, IDA PMID:17158674
- phoH2 (Protein PhoH2): enables, EXP PMID:38386260
- ftsE: enables, IDA PMID:16416128
- dnaA: enables, IDA PMID:11931658; enables, IDA PMID:16553890
- gyrA: enables, IDA PMID:11266418
- clpC1 (ATP-dependent Clp protease ATP-binding subunit ClpC1): enables, IDA PMID:19016865

ATP phosphoribosyltransferase activity (molecular function, GO:0003879)
- hisG: enables, IDA PMID:12511575; enables, IDA PMID:18778048

ATP-dependent activity, acting on DNA (molecular function, GO:0008094)
- recA: enables, IDA PMID:12853636
- uvrD2 (ATP-dependent DNA helicase UvrD2): enables, IDA PMID:17376770
- uvrD1: enables, IDA PMID:17376770

ATP-dependent diacylglycerol kinase activity (molecular function, GO:0004143)
- dagK (Diacylglycerol kinase): enables, IDA PMID:16689792; enables, ISS

ATP-dependent peptidase activity (molecular function, GO:0004176)
- mpa (Proteasome-associated ATPase): enables, IDA PMID:15659170; enables, IDA PMID:20203624

ATP:ADP adenylyltransferase activity (molecular function, GO:0003877)
- Rv2613c (AP-4-A phosphorylase): enables, IDA PMID:19778616

C-type glycerophospholipase activity (molecular function, GO:0004629)
- plcB (Phospholipase C B): enables, IDA PMID:8757862
- plcA (Phospholipase C A): enables, IDA PMID:8757862
- lipF (Carboxylesterase/phospholipase LipF): enables, IDA PMID:18535356

CDP reductase activity (molecular function, GO:0051063)
- nrdE: enables, IDA PMID:9335290

CDP-diacylglycerol-glycerol-3-phosphate 3-phosphatidyltransferase activity (molecular function, GO:0008444)
- pgsA2 (Putative cardiolipin synthase): enables, ISS
- pgsA3 (Probable phosphatidylglycerophosphate synthase): enables, IDA PMID:10889206

CDP-diacylglycerol-inositol 3-phosphatidyltransferase activity (molecular function, GO:0003881)
- pgsA1 (Phosphatidylinositol phosphate synthase): enables, IDA PMID:10889206

CMP kinase activity (molecular function, GO:0036430)
- cmk (Cytidylate kinase): enables, IDA PMID:19181797

CTP binding (molecular function, GO:0002135)
- ispD: enables, IDA PMID:17921290
- coaE (Dephospho-CoA kinase): enables, IDA PMID:19876400

CTP synthase activity (molecular function, GO:0003883)
- pyrG (CTP synthase): enables, EXP PMID:26097035

D-alanine-D-alanine ligase activity (molecular function, GO:0008716)
- ddl (D-alanine--D-alanine ligase): enables, IDA PMID:20956591; enables, EXP PMID:23286234

D-alanine:2-oxoglutarate transaminase activity (molecular function, GO:0047810)
- Rv0812: enables, EXP PMID:33950161

D-amino-acid oxidase activity (molecular function, GO:0003884)
- dao (D-amino-acid oxidase): enables, ISS

D-glucose transmembrane transporter activity (molecular function, GO:0055056)
- PPE51 (Transporter PPE51): enables, IMP PMID:32139546

D-glutaminase activity (molecular function, GO:0050001)
- glnA2 (Glutamine synthetase): enables, IDA PMID:16262797

D-glycero-beta-D-manno-heptose 1,7-bisphosphate 7-phosphatase activity (molecular function, GO:0034200)
- gmhB (D-glycero-alpha-D-manno-heptose-1,7-bisphosphate 7-phosphatase): enables, ISS

D-sedoheptulose 7-phosphate isomerase activity (molecular function, GO:0008968)
- gmhA (Phosphoheptose isomerase): enables, EXP PMID:33257730

DNA N-glycosylase activity (molecular function, GO:0019104)
- nei2 (Endonuclease 8 2): enables, IDA PMID:20031487
- nth (Endonuclease III): enables, IDA PMID:20031487
- fpg2 (Uncharacterized formamidopyrimidine-DNA glycosylase-like protein): NOT enables, IDA PMID:20031487

DNA binding (molecular function, GO:0003677)
- moaR1 (Transcriptional regulatory protein MoaR1): enables, IDA PMID:20378651
- devR (DNA-binding transcriptional activator DevR/DosR): enables, IDA PMID:19228590; enables, IDA PMID:18502855
- kmtR (HTH-type transcriptional regulator KmtR): enables, IDA PMID:17726022
- kstR2 (HTH-type transcriptional repressor KstR2): enables, IMP PMID:20167624
- Rv2175c (DNA-binding protein Rv2175c): enables, IDA PMID:19457863
- cmtR (HTH-type transcriptional regulator CmtR): enables, IDA PMID:19456862
- lexA (LexA repressor): enables, IDA PMID:9084177; enables, IDA PMID:9171394
- mce3R (Transcriptional repressor Mce3R): enables, IDA PMID:19389781
- argR (Arginine repressor): enables, IDA PMID:18952097; enables, IDA PMID:19265706
- mazE6 (Antitoxin MazE6): enables, IDA PMID:18258191
- Rv2034 (HTH-type transcriptional regulator Rv2034): enables, IDA PMID:19228590
- ideR (Iron-dependent repressor IdeR): enables, IDA PMID:7591059; enables, IDA PMID:10766746; enables, IDA PMID:11722747
- embR: enables, IDA PMID:16585755
- blaI (Transcriptional regulator BlaI): enables, IDA PMID:19154333
- fpg2: NOT enables, IDA PMID:20031487
- lysG (HTH-type transcriptional regulator LysG): enables, IDA PMID:20036253
- Rv1395 (Uncharacterized HTH-type transcriptional regulator Rv1395): enables, IDA PMID:12826660
- clgR (Transcriptional regulator ClgR): enables, IDA PMID:20688819
- sigA (RNA polymerase sigma factor SigA): enables, IDA PMID:19332828
- ligD: enables, IDA PMID:24239356; enables, IDA PMID:21255731; enables, IDA PMID:17947582
- whiB4: enables, IDA PMID:19228590
- mce2R (HTH-type transcriptional regulator Mce2R): enables, IDA PMID:19027363
- csoR (Copper-sensing transcriptional repressor CsoR): enables, IDA PMID:17143269; enables, IDA PMID:19928961
- echA2 (Enoyl-CoA hydratase EchA2 (Enoyl hydrase) (Unsaturated acyl-CoA hydratase) (Crotonase)): enables, IDA PMID:19767422
- mprA (Response regulator MprA): enables, IDA PMID:15601704
- kstR (HTH-type transcriptional repressor KstR): enables, IDA PMID:17635188
- cmr (HTH-type transcriptional regulator Cmr): enables, IDA PMID:19040643
- whiB3: enables, IDA PMID:19680450; enables, IDA PMID:19228590
- espR (Nucleoid-associated protein EspR): enables, IDA PMID:18685700
- whiB1: enables, IDA PMID:20929442
- sigE (ECF RNA polymerase sigma factor SigE): enables, IDA PMID:9139909
- lsr2 (Nucleoid-associated protein Lsr2): enables, IDA PMID:18187505; enables, IDA PMID:19237572
- regX3 (Sensory transduction protein RegX3): enables, IDA PMID:11101667
- higA2 (Putative antitoxin HigA2): enables, IDA PMID:19228590
- crp (CRP-like cAMP-activated global transcriptional regulator): enables, IDA PMID:16267303
- ramB (HTH-type transcriptional regulator RamB): enables, IDA PMID:19767422

DNA endonuclease activity (molecular function, GO:0004520)
- recA: enables, IDA PMID:11850426

DNA helicase activity (molecular function, GO:0003678)
- uvrD2: enables, IDA PMID:17376770

DNA ligase (ATP) activity (molecular function, GO:0003910)
- ligB (DNA ligase B): enables, IDA PMID:14985346
- ligD: enables, IDA PMID:12215643; enables, IDA PMID:16023671; enables, IDA PMID:16476729

DNA ligase (NAD+) activity (molecular function, GO:0003911)
- ligA (DNA ligase A): enables, IDA PMID:12696044; enables, IDA PMID:14985346

DNA ligase activity (molecular function, GO:0003909)
- ligD: enables, IDA PMID:14985346; enables, IDA PMID:16476729

DNA negative supercoiling activity (molecular function, GO:0034335)
- gyrB: enables, IDA PMID:15047530
- gyrA: enables, IDA PMID:15047530

DNA polymerase activity (molecular function, GO:0034061)
- holA (Probable DNA polymerase III subunit delta): enables, ISS

DNA replication origin binding (molecular function, GO:0003688)
- lysG: enables, IDA PMID:19127296
- dnaA: enables, IDA PMID:11931658

DNA strand exchange activity (molecular function, GO:0000150)
- recA: enables, IDA PMID:10074373

DNA topoisomerase type I (single strand cut, ATP-independent) activity (molecular function, GO:0003917)
- topA (DNA topoisomerase 1): enables, IDA PMID:8921893

DNA topoisomerase type II (double strand cut, ATP-hydrolyzing) activity (molecular function, GO:0003918)
- gyrB: enables, IDA PMID:11266418; enables, EXP PMID:15047530; enables, EXP PMID:16876125
- gyrA: enables, IDA PMID:11266418; enables, EXP PMID:16876125; enables, EXP PMID:15047530

DNA topoisomerase type II (double strand cut, ATP-hydrolyzing) inhibitor activity (molecular function, GO:0008657)
- murI (Glutamate racemase): enables, IDA PMID:18757813

DNA-(apurinic or apyrimidinic site) endonuclease activity (molecular function, GO:0003906)
- nei1 (Endonuclease 8 1): enables, IDA PMID:18457574

DNA-binding transcription activator activity (molecular function, GO:0001216)
- hupB (DNA-binding protein HupB): enables, IPI with RefSeq:NC_000962.3 PMID:24858079

DNA-binding transcription factor activity (molecular function, GO:0003700)
- devR: enables, IMP PMID:12694625
- cmtR: enables, IMP PMID:12939267
- mce3R: enables, IMP PMID:12368433
- lysG: enables, IDA PMID:20036253
- Rv1395: enables, IMP PMID:12826660
- crp: enables, IDA PMID:20028978
- furA (Transcriptional regulator FurA): enables, IMP PMID:11401695; enables, IMP PMID:12949087

DNA-binding transcription repressor activity (molecular function, GO:0001217)
- ricR (Copper-sensing transcriptional repressor RicR): enables, IMP PMID:21166899; enables, EXP PMID:21166899
- csoR: enables, EXP PMID:17143269
- zur (Zinc uptake regulation protein): enables, IPI with RefSeq:NC_000962.3 PMID:17098899

DNA-deoxyinosine glycosylase activity (molecular function, GO:0033958)
- udgB (Type-5 uracil-DNA glycosylase): enables, IDA PMID:17588829

DNA-directed DNA polymerase activity (molecular function, GO:0003887)
- ligD: enables, IDA PMID:15499016

DNA-directed RNA polymerase activity (molecular function, GO:0003899)
- ligD: enables, IDA PMID:15499016

DNA/RNA hybrid binding (molecular function, GO:0071667)
- Rv2228c (Bifunctional protein Rv2228c): enables, IDA PMID:20363939

FAD binding (molecular function, GO:0071949)
- Rv1155 (F420H(2)-dependent reductase Rv1155): NOT enables, IDA PMID:25644473
- hmp: enables, IDA PMID:19234303
- irtA (Mycobactin import ATP-binding/permease protein IrtA): enables, IDA PMID:19948799
- fadE28 (Acyl-CoA dehydrogenase FadE28): enables, IDA PMID:23560677
- dao: enables, ISS
- ethA (FAD-containing monooxygenase EthA): enables, IDA PMID:14610090
- fadE29 (Acyl-CoA dehydrogenase FadE29): enables, IDA PMID:23560677

FMN binding (molecular function, GO:0010181)
- Rv1155: enables, IDA PMID:16239726; NOT enables, IDA PMID:25644473
- aroC (Chorismate synthase): enables, IDA PMID:18445278
- pdxH (Pyridoxine 5'-phosphate oxidase): enables, IDA PMID:22110704

GDP binding (molecular function, GO:0019003)
- glnA1: enables, IDA PMID:7937767
- gmk: enables, IDA PMID:16288457

GDP-Man:Man(3)GlcNAc(2)-PP-Dol alpha-1,2-mannosyltransferase activity (molecular function, GO:0004377)
- pimE (Polyprenol-phosphate-mannose-dependent alpha-(1-2)-phosphatidylinositol pentamannoside mannosyltransferase): enables, IDA PMID:16803893
- pimA (Phosphatidyl-myo-inositol mannosyltransferase): enables, ISS

GMP binding (molecular function, GO:0019002)
- gmk: enables, IDA PMID:16288457

GMP kinase activity (molecular function, GO:0004385)
- gmk: enables, IDA PMID:16288457

GMP reductase activity (molecular function, GO:0003920)
- guaB1 (GMP reductase): enables, EXP PMID:35338694

GTP binding (molecular function, GO:0005525)
- glnA1: enables, IDA PMID:7937767
- tmk: enables, IDA PMID:11369858
- adoK: enables, IDA PMID:14594827
- ppk2 (GDP-polyphosphate phosphotransferase): enables, IDA PMID:19843229

GTP diphosphokinase activity (molecular function, GO:0008728)
- relA (Bifunctional (p)ppGpp synthase/hydrolase RelA): enables, IDA PMID:10375643

GTPase activity (molecular function, GO:0003924)
- obg (GTPase Obg): enables, IDA PMID:21352546
- embR: enables, IDA PMID:16817899
- Rv0106 (Zinc chaperone Rv0106): enables, ISS
- ftsY (Signal recognition particle receptor FtsY): enables, EXP PMID:29361248; enables, EXP PMID:33412199
- ureG (Urease accessory protein UreG): enables, IDA PMID:17309280
- ffh (Signal recognition particle protein): enables, EXP PMID:29361248; enables, EXP PMID:22534010
- ftsZ (Cell division protein FtsZ): enables, IDA PMID:10869082; enables, IDA PMID:17644520
- phoH2: enables, EXP PMID:38386260

IMP dehydrogenase activity (molecular function, GO:0003938)
- guaB1: NOT enables, IDA PMID:21081761
- guaB3 (Uncharacterized oxidoreductase Rv3410c): NOT enables, IDA PMID:21081761
- guaB (Inosine-5'-monophosphate dehydrogenase): enables, IDA PMID:20491506; enables, IDA PMID:21081761

L-alanine dehydrogenase (NAD+) activity (molecular function, GO:0000286)
- ald (Alanine dehydrogenase): enables, IDA PMID:1587598; enables, IDA PMID:9661660; enables, IDA PMID:10527947

L-alanine:2-oxoglutarate transaminase activity (molecular function, GO:0004021)
- aspC (Alanine aminotransferase): enables, EXP PMID:32327655

L-aspartate oxidase activity (molecular function, GO:0008734)
- nadB (L-aspartate oxidase): enables, ISS

L-aspartate:2-oxoglutarate transaminase activity (molecular function, GO:0004069)
- Rv3722c (Aspartate aminotransferase): enables, EXP PMID:32327655

L-cysteine desulfhydrase activity (molecular function, GO:0080146)
- cds1 (L-cysteine desulfhydrase Cds1): enables, EXP PMID:34439535

L-glutamate N-acetyltransferase activity, acting on acetyl-CoA as donor (molecular function, GO:0004042)
- argA (Amino-acid acetyltransferase): enables, IDA PMID:15838030

L-gulono-1,4-lactone dehydrogenase activity (molecular function, GO:0080049)
- Rv1771 (L-gulono-1,4-lactone dehydrogenase): enables, IDA PMID:16956367

L-histidine N(alpha)-methyltransferase activity (molecular function, GO:0052706)
- egtD (Histidine N-alpha-methyltransferase): enables, ISS

L-histidinol-phosphate:2-oxoglutarate transaminase activity (molecular function, GO:0004400)
- hisC (Histidinol-phosphate aminotransferase): enables, EXP PMID:26738801
- Rv2231c (Histidinol-phosphate aminotransferase Rv2231c): enables, EXP PMID:38698289

L-lysine 6-monooxygenase (NADPH) activity (molecular function, GO:0047091)
- mbtG (L-lysine N6-monooxygenase MbtG): enables, IDA PMID:16461464

L-lysine:2-oxoglutarate 6-transaminase activity (molecular function, GO:0045484)
- lat (L-lysine-epsilon aminotransferase): enables, EXP PMID:16754985; enables, EXP PMID:16950391; enables, EXP PMID:26003725

L-malate dehydrogenase (NAD+) activity (molecular function, GO:0030060)
- mdh (Malate dehydrogenase): enables, IDA PMID:8959151

L-methionine (S)-S-oxide reductase activity (molecular function, GO:0033744)
- msrA (Peptide methionine sulfoxide reductase MsrA): enables, IDA PMID:11481433; enables, IDA PMID:19040639

L-phenylalanine:2-oxoglutarate transaminase activity (molecular function, GO:0080130)
- pat (Aromatic amino acid aminotransferase): enables, EXP PMID:26738801
